CHRDL2 (Homo sapiens): relations recorded in curated interaction databases

CHRDL2 interacts with ACTA1 (BioGRID) [PMID 33961781]; ANGPTL8 (BioGRID) [PMID 33961781]; ARMC8 (BioGRID) [PMID 33961781]; BANP (IntAct/BioGRID) [PMID 32296183]; BMP2 (HPRD) [PMID 14660436]; BMP4 (HPRD) [PMID 14660436]; BMP5 (HPRD) [PMID 14660436]; BMP6 (HPRD) [PMID 14660436]; BMP7 (HPRD) [PMID 14660436]; C3 (BioGRID) [PMID 33961781]; CHRD (IntAct/BioGRID) [PMID 32296183]; ENKD1 (IntAct/BioGRID) [PMID 32296183]; FAH (IntAct/BioGRID) [PMID 32296183]; FAM20C (IntAct) [PMID 22582013]; FAM90A1 (IntAct/BioGRID) [PMID 32296183]; FGA (BioGRID) [PMID 33961781]; FGB (BioGRID) [PMID 33961781]; FGG (BioGRID) [PMID 33961781]; GDF5 (HPRD) [PMID 14660436]; GID4 (BioGRID) [PMID 33961781]; GID8 (BioGRID) [PMID 33961781]; GPSM3 (IntAct/BioGRID) [PMID 32296183]; HOXA1 (IntAct/BioGRID) [PMID 32296183]; INHBA (BioGRID/HPRD) [PMID 15094188]; MAEA (BioGRID) [PMID 33961781].
CHRDL2 interacts with MAPRE3 (IntAct/BioGRID) [PMID 32296183]; MKLN1 (BioGRID) [PMID 33961781]; OTX1 (IntAct/BioGRID) [PMID 32296183]; PIK3R3 (IntAct/BioGRID) [PMID 32296183]; POU4F2 (IntAct/BioGRID) [PMID 32296183]; PPP2R5C (BioGRID) [PMID 33961781]; RANBP10 (BioGRID) [PMID 33961781]; RANBP9 (BioGRID) [PMID 33961781]; RMND5A (BioGRID) [PMID 33961781]; SLIT1 (IntAct/BioGRID) [PMID 32296183]; UBR2 (BioGRID) [PMID 33961781]; WDR26 (BioGRID) [PMID 33961781]; ZMYND19 (BioGRID) [PMID 33961781]; ZNF417 (IntAct/BioGRID) [PMID 32296183]; ZNF587 (IntAct/BioGRID) [PMID 32296183].
CHRDL2 is in a complex with BMP2 (CORUM) [PMID 17483092]; TWSG1 (CORUM) [PMID 17483092].